Set: nuclear inner membrane
Species: Homo sapiens
Database: Harmonizome dataset GO Cellular Component Annotations 2015
Description: The inner, i.e. lumen-facing, lipid bilayer of the nuclear envelope. (Gene Ontology, GO_0005637)
Link: http://amigo.geneontology.org/amigo/term/GO:0005637
Set type: cellular component

Genes (33):
- ATP11B (ATPase phospholipid transporting 11B (putative))
- ATP1B4 (ATPase Na+/K+ transporting family member beta 4)
- CBX3 (chromobox 3)
- DPY19L1 (dpy-19 like C-mannosyltransferase 1)
- DPY19L2 (dpy-19 like 2)
- DPY19L3 (dpy-19 like C-mannosyltransferase 3)
- DPY19L4 (dpy-19 like 4)
- EMD (emerin)
- ERN1 (endoplasmic reticulum to nucleus signaling 1)
- FAM169A (family with sequence similarity 169 member A)
- GHRHR (growth hormone releasing hormone receptor)
- IFI27 (interferon alpha inducible protein 27)
- ITPR1 (inositol 1,4,5-trisphosphate receptor type 1)
- KCNH1 (potassium voltage-gated channel subfamily H member 1)
- LEMD3 (LEM domain containing 3)
- LMNB1 (lamin B1)
- LMNB2 (lamin B2)
- LRPPRC (leucine rich pentatricopeptide repeat containing)
- MATR3 (matrin 3)
- NPAP1 (nuclear pore associated protein 1)
- NRM (nurim)
- PSEN2 (presenilin 2)
- RNF13 (ring finger protein 13)
- SIGMAR1 (sigma receptor chaperone 1)
- SIRT1 (sirtuin 1)
- SMAD1 (SMAD family member 1)
- SMAD3 (SMAD family member 3)
- SUN5 (Sad1 and UNC84 domain containing 5)
- TMEM201 (transmembrane protein 201)
- TMPO (thymopoietin)
- TOR1AIP1 (torsin 1A interacting protein 1)
- UNC50 (unc-50 inner nuclear membrane RNA binding protein)
- ZMPSTE24 (zinc metallopeptidase STE24)
